GO term: A2-type glycerophospholipase activity
Species: Xenopus tropicalis
Database: Gene Ontology annotations
Description: A glycerophospholipase activity that cleaves the fatty acid attached to the sn-2 position of the glycerol group of a glycerophospholipid. Substrates include phosphatidylcholine, phosphatidylethanolamine, choline plasmalogen and phosphatides.
Identifier: GO:0004623
Synonyms: phospholipase A2 activity
Parent terms: is a glycerophospholipase activity; is a carboxylic ester hydrolase activity
Aspect: molecular function
Evidence codes: IBA biological aspect of ancestor; IEA electronic annotation

Genes annotated directly: enables, IEA (6):
pla2g3, prdx6, proca1, LOC116407767, pla2g12b, LOC101732808

Genes annotated directly: enables, IEA; IBA (15):
pla2g2e, plb1, pla2g4f, pla2g1bl, jmjd7-pla2g4b, pla2g12a, pla2g2d, abhd3, LOC116407702, pla2g4d, pla2g6, pla2g1b, pla2g4a, oc90, LOC100492667

Genes annotated directly: enables, IBA (10):
LOC100495765, LOC101733311, LOC116406655, LOC116406863, pla2g10, pla2g15, plaat1, plaat3, plaat4, pnpla8
